Organism: Homo sapiens
Source: Enrichr library HuBMAP ASCTplusB augmented 2022
Set type: marker genes of a cell type
Resource: https://hubmapconsortium.github.io/ccf-asct-reporter/

Genes (101):
KDR, OLFM1, C1QTNF1, IL33, IL15RA, NPY1R, PLAAT4, PTPRB, KCNMA1, CCL2, IRF6, NPR1, CRISPLD2, TM4SF18, LDB2, HLA-DPB1, HLA-DPA1, CYYR1, SAMSN1, GIMAP6, KIAA0040, IRAK3, MS4A6A, C7, F8,
DUSP23, CD1D, APOLD1, AQP1, ADGRF5, MMRN2, THBD, SLC46A3, NPL, CDH5, FHL1, FLI1, MAP3K5, CLEC14A, IGFBP7, CALCRL, CCDC71L, FAM180A, FGL2, FLT1, CMKLR1, TEK, ARHGDIB, CNRIP1, ADAMTS1,
LEPR, ERG, MXRA5, LAMA2, BLNK, S1PR1, MMRN1, KBTBD11, PXDN, INMT, LRRC32, ITGA9, CD93, CTSO, TMEM47, STEAP4, MYCT1, C11orf96, TUSC1, ALOX5, BCL6B, CYBRD1, RNASE1, TMEM204, EPB41L3,
STAB1, GNG11, TLR4, RPS6KA2, LHFPL6, DCN, ST6GALNAC3, CD300A, C1orf21, VSIG4, GJA4, SLC1A1, LMO2, PDK4, EDNRB, IGFBP5, IFI16, RNF152, FXYD6, PRELP, CCDC3, MRC1, KCTD12, ADGRL4, ANO1,
FGD5

Set: Conventional Dendritic cell - Liver
